Organism: Homo sapiens
Source: TransmiR v3, ChIP-seq

Level 1: binding at a predicted promoter (1):
- hsa-mir-12136

Transcription factor: ZNF417 (zinc finger protein 417)
